# insulin-like growth factor receptor binding

Organism: Rattus norvegicus
Source: Gene Ontology annotations
Aspect: molecular function
Evidence codes: IBA biological aspect of ancestor; IDA direct assay; IEA electronic annotation; IPI physical interaction; ISO sequence orthology; ISS sequence or structural similarity

Binding to an insulin-like growth factor receptor.

Genes annotated directly (9):
- Socs2 (suppressor of cytokine signaling 2): enables, ISS; ISO
- Crk (CRK proto-oncogene, adaptor protein): enables, IPI with Igf1r PMID:12837295
- Ren (renin): enables, IDA PMID:11247783
- Igf2 (insulin-like growth factor 2): enables, IBA; ISO
- Irs1 (insulin receptor substrate 1): enables, IPI with Igf1r PMID:15272025; ISS; ISO
- Pik3r1 (phosphoinositide-3-kinase regulatory subunit 1): enables, ISS; ISO
- Ywhag (tyrosine 3-monooxygenase/tryptophan 5-monooxygenase activation protein, gamma): enables, ISS; IEA; ISO
- Igf1 (insulin-like growth factor 1): enables, IDA PMID:16083987; IBA; IEA; ISO
- Gnas (GNAS complex locus): enables, IPI with Igf1r PMID:19764351

Genes annotated directly: enables, ISO (6):
- Socs1 (suppressor of cytokine signaling 1)
- Arrb1 (arrestin, beta 1)
- Insr (insulin receptor)
- Ins2 (insulin 2)
- Shc1 (SHC adaptor protein 1)
- Creg1 (cellular repressor of E1A-stimulated genes 1)

Identifier: GO:0005159
Synonyms: IGF receptor binding
Parent terms: is a signaling receptor binding
